GO term: superoxide anion generation
Species: Caenorhabditis elegans
Database: Gene Ontology annotations
Description: The enzymatic generation of superoxide, the superoxide anion O2- (superoxide free radical), or any compound containing this species, by a cell in response to environmental stress, thereby mediating the activation of various stress-inducible signaling pathways.
Identifier: GO:0042554
Synonyms: superoxide release
Parent terms: is a superoxide metabolic process
Aspect: biological process
Evidence codes: IBA biological aspect of ancestor

Genes annotated directly (2):
- bli-3 (Dual oxidase 1): involved in, IBA
- duox-2 (NAD(P)H oxidase (H2O2-forming)): involved in, IBA
